# Negative Regulation of Gene Expression, Epigenetic (GO:0045814)

Organism: Homo sapiens
Source: Enrichr library GO Biological Process 2026
Set type: genes annotated to a Gene Ontology biological process
Resource: http://www.geneontology.org/

Genes (146):
- PHF19 (PHD finger protein 19)
- H3C1 (H3 clustered histone 1)
- BAP1 (BRCA1 associated deubiquitinase 1)
- HDAC8 (histone deacetylase 8)
- H2AP (H2A.P histone)
- CBX4 (chromobox 4)
- BCOR (BCL6 corepressor)
- DNMT3L (DNA methyltransferase 3 like)
- PCGF5 (polycomb group ring finger 5)
- HDAC5 (histone deacetylase 5)
- SDR16C5 (short chain dehydrogenase/reductase family 16C member 5)
- PCGF3 (polycomb group ring finger 3)
- H2AL3 (H2A.L variant histone 3)
- EZH2 (enhancer of zeste 2 polycomb repressive complex 2 subunit)
- ZNF445 (zinc finger protein 445)
- ING2 (inhibitor of growth family member 2)
- L3MBTL1 (L3MBTL histone methyl-lysine binding protein 1)
- CBX7 (chromobox 7)
- PCGF2 (polycomb group ring finger 2)
- LCOR (ligand dependent nuclear receptor corepressor)
- AEBP2 (AE binding protein 2)
- YAF2 (YY1 associated factor 2)
- CREBZF (CREB/ATF bZIP transcription factor)
- PHF1 (PHD finger protein 1)
- H2AX (H2A.X variant histone)
- H2AC21 (H2A clustered histone 21)
- PPM1D (protein phosphatase, Mg2+/Mn2+ dependent 1D)
- TASOR2 (transcription activation suppressor family member 2)
- HDAC9 (histone deacetylase 9)
- H2AC11 (H2A clustered histone 11)
- CSNK2B (casein kinase 2 beta)
- MAX (MYC associated transcriptional regulator X)
- IFI16 (interferon gamma inducible protein 16)
- RNF2 (ring finger protein 2)
- HEMK2 (HemK methyltransferase 2, ETF1 glutamine and histone H4 lysine)
- H2AB2 (H2A.B variant histone 2)
- H3Y1 (H3.Y histone 1)
- MACROH2A2 (macroH2A.2 histone)
- E2F6 (E2F transcription factor 6)
- EPC1 (enhancer of polycomb 1)
- H2AC18 (H2A clustered histone 18)
- USP7 (ubiquitin specific peptidase 7)
- H3Y2 (H3.Y histone 2)
- AUTS2 (activator of transcription and developmental regulator AUTS2)
- METTL4 (methyltransferase 4, N6-adenosine)
- LMNB2 (lamin B2)
- H2AC1 (H2A clustered histone 1)
- MYC (MYC proto-oncogene, bHLH transcription factor)
- TFAP2C (transcription factor AP-2 gamma)
- SMARCAD1 (SNF2 related chromatin remodeling ATPase with DExD box 1)
- PCGF1 (polycomb group ring finger 1)
- RBBP7 (RB binding protein 7, chromatin remodeling factor)
- H2AC6 (H2A clustered histone 6)
- RING1 (ring finger protein 1)
- RBBP4 (RB binding protein 4, chromatin remodeling factor)
- SPTY2D1 (SPT2 chromatin protein domain containing 1)
- DNMT3A (DNA methyltransferase 3 alpha)
- UHRF1 (ubiquitin like with PHD and ring finger domains 1)
- HDAC2 (histone deacetylase 2)
- SCMH1 (Scm polycomb group protein homolog 1)
- CENPA (centromere protein A)
- TRIM27 (tripartite motif containing 27)
- H3-4 (H3.4 histone, cluster member)
- SMARCA1 (SNF2 related chromatin remodeling ATPase 1)
- HDAC1 (histone deacetylase 1)
- TFDP1 (transcription factor Dp-1)
- DNMT1 (DNA methyltransferase 1)
- WT1 (WT1 transcription factor)
- CBX6 (chromobox 6)
- LMNA (lamin A/C)
- UHRF2 (ubiquitin like with PHD and ring finger domains 2)
- HDAC4 (histone deacetylase 4)
- EZH1 (enhancer of zeste 1 polycomb repressive complex 2 subunit)
- CBX1 (chromobox 1)
- HDAC6 (histone deacetylase 6)
- LMNB1 (lamin B1)
- SIRT2 (sirtuin 2)
- RIF1 (replication timing regulatory factor 1)
- CSNK2A1 (casein kinase 2 alpha 1)
- H2AC12 (H2A clustered histone 12)
- RYBP (RING1 and YY1 binding protein)
- MTF2 (metal response element binding transcription factor 2)
- SMARCA5 (SNF2 related chromatin remodeling ATPase 5)
- H2AC25 (H2A clustered histone 25)
- MPHOSPH8 (M-phase phosphoprotein 8)
- BAHD1 (bromo adjacent homology domain containing 1)
- SMYD5 (SMYD family member 5)
- BRCA1 (BRCA1 DNA repair associated)
- H2AC4 (H2A clustered histone 4)
- H2AB1 (H2A.B variant histone 1)
- HMGB1 (high mobility group box 1)
- SKP1 (S-phase kinase associated protein 1)
- UBR2 (ubiquitin protein ligase E3 component n-recognin 2)
- H1-0 (H1.0 linker histone)
- SMARCA2 (SWI/SNF related BAF chromatin remodeling complex subunit ATPase 2)
- JARID2 (jumonji and AT-rich interaction domain containing 2)
- BMI1 (BMI1 proto-oncogene, polycomb ring finger)
- CHEK1 (checkpoint kinase 1)
- H2AJ (H2A.J histone)
- PHC1 (polyhomeotic homolog 1)
- CBX2 (chromobox 2)
- L3MBTL2 (L3MBTL histone methyl-lysine binding protein 2)
- H2AZ1 (H2A.Z variant histone 1)
- SAMD7 (sterile alpha motif domain containing 7)
- SUV39H2 (SUV39H2 histone lysine methyltransferase)
- H2AC7 (H2A clustered histone 7)
- MECP2 (methyl-CpG binding protein 2)
- CBX8 (chromobox 8)
- SUZ12 (SUZ12 polycomb repressive complex 2 subunit)
- MTA1 (metastasis associated 1)
- H3-3A (H3.3 histone A)
- EED (embryonic ectoderm development)
- PHC3 (polyhomeotic homolog 3)
- MACROH2A1 (macroH2A.1 histone)
- TRIM37 (tripartite motif containing 37)
- KMT2D (lysine methyltransferase 2D)
- CBX3 (chromobox 3)
- H2AZ2 (H2A.Z variant histone 2)
- SMARCA4 (SWI/SNF related BAF chromatin remodeling complex subunit ATPase 4)
- SIRT1 (sirtuin 1)
- H3-7 (H3.7 histone (putative))
- G2E3 (G2/M-phase specific E3 ubiquitin protein ligase)
- TASOR (transcription activation suppressor)
- SUV39H1 (SUV39H1 histone lysine methyltransferase)
- RB1 (RB transcriptional corepressor 1)
- KDM2B (lysine demethylase 2B)
- CSNK2A2 (casein kinase 2 alpha 2)
- RSF1 (remodeling and spacing factor 1)
- SIRT6 (sirtuin 6)
- PCID2 (PCI domain containing 2)
- TNP1 (transition protein 1)
- SIN3A (SIN3 transcription regulator family member A)
- HMGA2 (high mobility group AT-hook 2)
- H3C13 (H3 clustered histone 13)
- H3-5 (H3.5 histone)
- EPOP (elongin BC and polycomb repressive complex 2 associated protein)
- PHC2 (polyhomeotic homolog 2)
- MGA (MAX dimerization protein MGA)
- PPHLN1 (periphilin 1)
- PCGF6 (polycomb group ring finger 6)
- BCORL1 (BCL6 corepressor like 1)
- CBX5 (chromobox 5)
- POLE3 (DNA polymerase epsilon 3, accessory subunit)
- H2AC20 (H2A clustered histone 20)
- HELLS (helicase, lymphoid specific)
- H2AC14 (H2A clustered histone 14)
